# positive regulation of glycogen catabolic process

Organism: Homo sapiens
Source: Gene Ontology annotations
Aspect: biological process
Evidence codes: IEA electronic annotation; IMP mutant phenotype; TAS traceable author statement

Any process that activates or increases the frequency, rate or extent of the chemical reactions and pathways resulting in the breakdown of glycogen.

Genes annotated directly (3):
- ADCY10 (adenylate cyclase 10): involved in, IEA
- PHKA1 (phosphorylase kinase regulatory subunit alpha 1): involved in, IMP PMID:33799212
- PHKG2 (phosphorylase kinase catalytic subunit gamma 2): involved in, TAS PMID:10487978; IEA

Identifier: GO:0045819
Synonyms: positive regulation of glycogen breakdown; positive regulation of glycogen catabolism; positive regulation of glycogen degradation; positive regulation of glycogenolysis; up regulation of glycogen catabolic process; up-regulation of glycogen catabolic process
Parent terms: is a regulation of glycogen catabolic process; is a positive regulation of catabolic process; is a positive regulation of glycogen metabolic process
Regulates: positively regulates glycogen catabolic process
